microRNA set: Kmt2a
Species: Mus musculus
Database: miEAA, NPInter mature

microRNAs (5):
mmu-miR-129-1-3p, mmu-miR-129-2-3p, mmu-miR-137-3p, mmu-miR-147-3p, mmu-miR-6240
